positive regulation of membrane tubulation
Danio rerio, Gene Ontology annotations

Any process that activates or increases the frequency, rate or extent of membrane tubulation.

Identifier: GO:1903527
Synonyms: positive regulation of plasma membrane tubulation; up regulation of membrane tubulation; up regulation of plasma membrane tubulation; up-regulation of membrane tubulation; up-regulation of plasma membrane tubulation; upregulation of membrane tubulation
Parent terms: is a positive regulation of cellular component organization; is a regulation of membrane tubulation
Regulates: positively regulates plasma membrane tubulation
Aspect: biological process
Evidence codes: IBA biological aspect of ancestor

Genes annotated directly (1):
- asap1a (ArfGAP with SH3 domain, ankyrin repeat and PH domain 1a): involved in, IBA
